Organism: Drosophila melanogaster
Source: Gene Ontology annotations
Aspect: biological process
Evidence codes: IMP mutant phenotype

Genes annotated directly (1):
- Ugt35B1 (UDP-glycosyltransferase family 35 member B1): involved in, IMP PMID:41344624

Further genes annotated to more specific terms (1):
- Marc (Mitochondrial amidoxime reducing component)

GO term: detoxification of nitrogen compound
Any process that reduces or removes the toxicity of nitrogenous compounds which are dangerous or toxic. This includes the aerobic conversion of toxic compounds to harmless substances.
Identifier: GO:0051410
Synonyms: detoxification of nitrogenous compound
Parent terms: is a detoxification; part of response to nitrogen compound
Child terms with annotated genes: cellular detoxification of nitrogen compound (1)
